Gene set: Hair
Species: Homo sapiens
Database: Enrichr library PhenGenI Association 2021
Set type: genes mapped to variants associated with a trait
Resource: https://www.ncbi.nlm.nih.gov/gap/phegeni

Genes (70):
- AGAP3 (ArfGAP with GTPase domain, ankyrin repeat and PH domain 3)
- AIRIM (AFG2 interacting ribosome maturation factor)
- ATP5F1CP1 (ATP synthase F1 subunit gamma pseudogene 1)
- CABLES1 (Cdk5 and Abl enzyme substrate 1)
- CARM1LP (coactivator associated arginine methyltransferase 1 like, pseudogene)
- CDKN3 (cyclin dependent kinase inhibitor 3)
- CIROZ (ciliated left-right organizer protein containing ZP-N domains)
- CRCT1 (cysteine rich C-terminal 1)
- CRNN (cornulin)
- CUL1P1 (cullin 1 pseudogene 1)
- CYP46A1 (cytochrome P450 family 46 subfamily A member 1)
- DDX1 (DEAD-box helicase 1)
- EDAR (ectodysplasin A receptor)
- EGF (epidermal growth factor)
- EPAS1 (endothelial PAS domain protein 1)
- FOXD1 (forkhead box D1)
- FOXL2NB (FOXL2 neighbor)
- FOXP2 (forkhead box P2)
- FRAS1 (Fraser extracellular matrix complex subunit 1)
- FSTL4 (follistatin like 4)
- FTO (FTO alpha-ketoglutarate dependent dioxygenase)
- GMDS (GDP-mannose 4,6-dehydratase)
- IMMP2L (inner mitochondrial membrane peptidase subunit 2)
- KLF6 (KLF transcription factor 6)
- KRT19P3 (keratin 19 pseudogene 3)
- KRT8P28 (keratin 8 pseudogene 28)
- KRT8P37 (keratin 8 pseudogene 37)
- LCE3E (late cornified envelope 3E)
- LCE5A (late cornified envelope 5A)
- LINC00708 (long independently transcribed non-coding RNA 708)
- LINC01231 (long independently transcribed non-coding RNA 1231)
- LMX1B (LIM homeobox transcription factor 1 beta)
- LNX1 (ligand of numb-protein X 1)
- LOC100506746
- MACF1 (microtubule actin crosslinking factor 1)
- MIR4262 (microRNA 4262)
- NAF1 (nuclear assembly factor 1 ribonucleoprotein)
- PAICSP4 (phosphoribosylaminoimidazole carboxylase, phosphoribosylaminoimidazole succinocarboxamide synthetase pseudogene 4)
- PAX3 (paired box 3)
- PITRM1-AS1 (PITRM1 antisense RNA 1)
- PLPP4 (phospholipid phosphatase 4)
- PRDM1 (PR/SET domain 1)
- PRDM5 (PR/SET domain 5)
- PRR23A (proline rich 23A)
- PRSS53 (serine protease 53)
- RNU5E-7P (RNA, U5E small nuclear 7, pseudogene)
- RPL23AP28 (ribosomal protein L23a pseudogene 28)
- RPL35P3 (ribosomal protein L35 pseudogene 3)
- RPL3P8 (ribosomal protein L3 pseudogene 8)
- RPS21P7 (ribosomal protein S21 pseudogene 7)
- RSL24D1P7 (ribosomal L24 domain containing 1 pseudogene 7)
- RSPO1 (R-spondin 1)
- S100A11 (S100 calcium binding protein A11)
- SERF1AP1 (small EDRK-rich factor 1A pseudogene 1)
- SH2D7 (SH2 domain containing 7)
- SLC12A2-DT (SLC12A2 divergent transcript)
- SPTLC1P4 (serine palmitoyltransferase long chain base subunit 1 pseudogene 4)
- ST13P1 (ST13, Hsp70 interacting protein pseudogene 1)
- TBC1D2B (TBC1 domain family member 2B)
- TCHH (trichohyalin)
- TCHHL1 (trichohyalin like 1)
- TERF1P3 (TERF1 pseudogene 3)
- THADA (THADA armadillo repeat containing)
- THEM4 (thioesterase superfamily member 4)
- TMEM174 (transmembrane protein 174)
- TMEM230 (transmembrane protein 230)
- TMEM247 (transmembrane protein 247)
- TOMM22P4 (TOMM22 pseudogene 4)
- TSHR (thyroid stimulating hormone receptor)
- WNT10A (Wnt family member 10A)
